Endometrial Neoplasms
Homo sapiens, DisGeNET, curated associations

UMLS: C0014170
Class: Neoplastic Process

Associated genes (58):
- PTEN (phosphatase and tensin homolog): score 0.60; CTD; 4 papers
- ESR1 (estrogen receptor 1): score 0.40; CTD; 1 papers
- FGFR2 (fibroblast growth factor receptor 2): score 0.40; CTD; 1 papers
- PGR (progesterone receptor): score 0.39; CTD; 1 papers
- VEGFA (vascular endothelial growth factor A): score 0.36; CTD; 1 papers
- CCND1 (cyclin D1): score 0.34; CTD; 1 papers
- ESR2 (estrogen receptor 2): score 0.33; CTD; 1 papers
- CDH1 (cadherin 1): score 0.32; CTD; 1 papers
- MSH6 (mutS homolog 6): score 0.32; CTD; 1 papers
- CYP11A1 (cytochrome P450 family 11 subfamily A member 1): score 0.31; CTD; 1 papers
- AKR1C1 (aldo-keto reductase family 1 member C1): score 0.31; CTD; 1 papers
- EP300 (EP300 lysine acetyltransferase): score 0.31; CTD; 1 papers
- HOXA10 (homeobox A10): score 0.31; CTD; 1 papers
- MYC (MYC proto-oncogene, bHLH transcription factor): score 0.31; CTD; 1 papers
- SRD5A2 (steroid 5 alpha-reductase 2): score 0.31; CTD; 1 papers
- STAR (steroidogenic acute regulatory protein): score 0.31; CTD; 1 papers
- AKR1C3 (aldo-keto reductase family 1 member C3): score 0.31; CTD; 1 papers
- TNFSF10 (TNF superfamily member 10): score 0.31; CTD; 1 papers
- AKR1B1 (aldo-keto reductase family 1 member B): score 0.30; CTD; 1 papers
- BIRC5 (baculoviral IAP repeat containing 5): score 0.30; CTD; 1 papers
- CDKN1C (cyclin dependent kinase inhibitor 1C): score 0.30; CTD; 1 papers
- CHD4 (chromodomain helicase DNA binding protein 4): score 0.30; CTD; 1 papers
- DCN (decorin): score 0.30; CTD; 1 papers
- EZH2 (enhancer of zeste 2 polycomb repressive complex 2 subunit): score 0.30; CTD; 1 papers
- HOXA11 (homeobox A11): score 0.30; CTD; 1 papers
- HSD17B2 (hydroxysteroid 17-beta dehydrogenase 2): score 0.30; CTD; 1 papers
- IGF1R (insulin like growth factor 1 receptor): score 0.30; CTD; 1 papers
- CXCL8 (C-X-C motif chemokine ligand 8): score 0.30; CTD; 1 papers
- LASP1 (LIM and SH3 protein 1): score 0.30; CTD; 1 papers
- MAP3K4 (mitogen-activated protein kinase kinase kinase 4): score 0.30; CTD; 1 papers
- MSH3 (mutS homolog 3): score 0.30; CTD; 0 papers
- MTHFR (methylenetetrahydrofolate reductase): score 0.30; CTD; 1 papers
- NFE2L2 (NFE2 like bZIP transcription factor 2): score 0.30; CTD; 1 papers
- PAWR (pro-apoptotic WT1 regulator): score 0.30; CTD; 1 papers
- POLD1 (DNA polymerase delta 1, catalytic subunit): score 0.30; CTD; 1 papers
- CCL2 (C-C motif chemokine ligand 2): score 0.30; CTD; 1 papers
- SEMA3F (semaphorin 3F): score 0.30; CTD; 1 papers
- SIX1 (SIX homeobox 1): score 0.30; CTD; 1 papers
- SULT2B1 (sulfotransferase family 2B member 1): score 0.30; CTD; 1 papers
- ZEB1 (zinc finger E-box binding homeobox 1): score 0.30; CTD; 1 papers
- SEMA3B (semaphorin 3B): score 0.30; CTD; 1 papers
- NRIP1 (nuclear receptor interacting protein 1): score 0.30; CTD; 1 papers
- ARID1A (AT-rich interaction domain 1A): score 0.30; CTD; 1 papers
- SPOP (speckle type BTB/POZ protein): score 0.30; CTD; 1 papers
- SOCS3 (suppressor of cytokine signaling 3): score 0.30; CTD; 1 papers
- ABCC9 (ATP binding cassette subfamily C member 9): score 0.30; CTD; 1 papers
- SRSF10 (serine and arginine rich splicing factor 10): score 0.30; CTD; 1 papers
- SUZ12 (SUZ12 polycomb repressive complex 2 subunit): score 0.30; CTD; 1 papers
- MLH3 (mutL homolog 3): score 0.30; CTD; 0 papers
- RNF43 (ring finger protein 43): score 0.30; CTD; 1 papers
- FBXW7 (F-box and WD repeat domain containing 7): score 0.30; CTD; 1 papers
- PLXNA3 (plexin A3): score 0.30; CTD; 1 papers
- CHFR (checkpoint with forkhead and ring finger domains): score 0.30; CTD; 1 papers
- AKR1B10 (aldo-keto reductase family 1 member B10): score 0.30; CTD; 1 papers
- TSPYL2 (TSPY like 2): score 0.30; CTD; 1 papers
- JAZF1 (JAZF zinc finger 1): score 0.30; CTD; 1 papers
- RNF144B (ring finger protein 144B): score 0.30; CTD; 1 papers
- MIR200C (microRNA 200c): score 0.30; CTD; 1 papers
